GO term: secretin receptor activity
Species: Mus musculus
Database: Gene Ontology annotations
Description: Combining with secretin to initiate a change in cell activity.
Identifier: GO:0015055
Parent terms: is a G protein-coupled receptor activity
Aspect: molecular function
Evidence codes: IBA biological aspect of ancestor; IDA direct assay; IEA electronic annotation; ISO sequence orthology

Genes annotated directly (1):
- Sctr (secretin receptor): enables, IDA PMID:30449620; IBA; ISO; IEA
